microRNA set: negative regulation of smooth muscle cell proliferation (GO:0048662)
Species: Homo sapiens
Database: miEAA, GO Annotations indirect mature

microRNAs (483):
hsa-let-7a-5p, hsa-let-7b-5p, hsa-let-7c-3p, hsa-let-7e-5p, hsa-miR-1-3p, hsa-miR-100-3p, hsa-miR-100-5p, hsa-miR-101-3p, hsa-miR-103a-2-5p, hsa-miR-103b, hsa-miR-106a-3p, hsa-miR-106a-5p, hsa-miR-106b-3p, hsa-miR-106b-5p, hsa-miR-10a-5p, hsa-miR-1199-5p, hsa-miR-122-5p, hsa-miR-1224-5p, hsa-miR-1226-3p, hsa-miR-1229-3p, hsa-miR-1238-5p, hsa-miR-124-3p, hsa-miR-1245b-5p, hsa-miR-1252-3p, hsa-miR-125a-3p,
hsa-miR-125a-5p, hsa-miR-125b-1-3p, hsa-miR-125b-5p, hsa-miR-1260b, hsa-miR-1264, hsa-miR-1270, hsa-miR-1273h-5p, hsa-miR-1277-5p, hsa-miR-128-3p, hsa-miR-1287-3p, hsa-miR-1289, hsa-miR-129-5p, hsa-miR-1291, hsa-miR-1299, hsa-miR-1304-3p, hsa-miR-1306-3p, hsa-miR-130a-3p, hsa-miR-130a-5p, hsa-miR-130b-3p, hsa-miR-135a-5p, hsa-miR-135b-5p, hsa-miR-138-5p, hsa-miR-140-5p, hsa-miR-141-5p, hsa-miR-143-3p,
hsa-miR-143-5p, hsa-miR-144-3p, hsa-miR-145-5p, hsa-miR-148a-3p, hsa-miR-148b-3p, hsa-miR-148b-5p, hsa-miR-152-3p, hsa-miR-153-3p, hsa-miR-15a-5p, hsa-miR-15b-5p, hsa-miR-16-2-3p, hsa-miR-16-5p, hsa-miR-17-5p, hsa-miR-181a-5p, hsa-miR-181b-5p, hsa-miR-181c-5p, hsa-miR-181d-5p, hsa-miR-185-5p, hsa-miR-186-5p, hsa-miR-18a-3p, hsa-miR-18a-5p, hsa-miR-18b-3p, hsa-miR-1908-5p, hsa-miR-1909-5p, hsa-miR-190a-3p,
hsa-miR-1913, hsa-miR-192-5p, hsa-miR-193a-3p, hsa-miR-193b-3p, hsa-miR-195-3p, hsa-miR-196a-5p, hsa-miR-197-3p, hsa-miR-197-5p, hsa-miR-199a-3p, hsa-miR-199a-5p, hsa-miR-19a-3p, hsa-miR-19a-5p, hsa-miR-19b-3p, hsa-miR-203a-3p, hsa-miR-204-5p, hsa-miR-20a-5p, hsa-miR-20b-5p, hsa-miR-21-5p, hsa-miR-210-3p, hsa-miR-211-5p, hsa-miR-215-5p, hsa-miR-216a-3p, hsa-miR-218-5p, hsa-miR-221-3p, hsa-miR-223-5p,
hsa-miR-224-5p, hsa-miR-2276-5p, hsa-miR-2278, hsa-miR-23a-3p, hsa-miR-23b-3p, hsa-miR-23c, hsa-miR-24-3p, hsa-miR-26b-5p, hsa-miR-27a-3p, hsa-miR-27b-3p, hsa-miR-297, hsa-miR-29a-3p, hsa-miR-29b-3p, hsa-miR-301a-3p, hsa-miR-301b-3p, hsa-miR-302b-5p, hsa-miR-302c-3p, hsa-miR-302d-5p, hsa-miR-30b-3p, hsa-miR-30c-1-3p, hsa-miR-30c-2-3p, hsa-miR-3119, hsa-miR-3120-3p, hsa-miR-3122, hsa-miR-3124-3p,
hsa-miR-3125, hsa-miR-3126-5p, hsa-miR-3135b, hsa-miR-3142, hsa-miR-3145-3p, hsa-miR-3150b-3p, hsa-miR-3153, hsa-miR-3156-3p, hsa-miR-3157-3p, hsa-miR-3163, hsa-miR-3176, hsa-miR-3180-5p, hsa-miR-3185, hsa-miR-3190-3p, hsa-miR-3198, hsa-miR-32-3p, hsa-miR-32-5p, hsa-miR-323b-3p, hsa-miR-324-3p, hsa-miR-329-3p, hsa-miR-331-3p, hsa-miR-331-5p, hsa-miR-335-3p, hsa-miR-335-5p, hsa-miR-342-3p,
hsa-miR-342-5p, hsa-miR-34a-5p, hsa-miR-3609, hsa-miR-3612, hsa-miR-3613-3p, hsa-miR-3614-3p, hsa-miR-3615, hsa-miR-3616-5p, hsa-miR-3619-5p, hsa-miR-362-3p, hsa-miR-3646, hsa-miR-3652, hsa-miR-3658, hsa-miR-3666, hsa-miR-3667-3p, hsa-miR-3670, hsa-miR-3679-3p, hsa-miR-3681-3p, hsa-miR-3688-3p, hsa-miR-3689a-3p, hsa-miR-3689b-3p, hsa-miR-3689c, hsa-miR-371a-5p, hsa-miR-371b-3p, hsa-miR-371b-5p,
hsa-miR-372-5p, hsa-miR-373-5p, hsa-miR-374a-5p, hsa-miR-375-3p, hsa-miR-377-5p, hsa-miR-378a-5p, hsa-miR-378j, hsa-miR-379-3p, hsa-miR-380-3p, hsa-miR-380-5p, hsa-miR-3909, hsa-miR-3913-5p, hsa-miR-3915, hsa-miR-3916, hsa-miR-3921, hsa-miR-3922-3p, hsa-miR-3922-5p, hsa-miR-3924, hsa-miR-3925-5p, hsa-miR-3927-5p, hsa-miR-3928-3p, hsa-miR-3928-5p, hsa-miR-3934-5p, hsa-miR-3941, hsa-miR-3973,
hsa-miR-409-3p, hsa-miR-411-3p, hsa-miR-412-3p, hsa-miR-421, hsa-miR-425-3p, hsa-miR-4261, hsa-miR-4263, hsa-miR-4264, hsa-miR-4268, hsa-miR-4284, hsa-miR-4294, hsa-miR-4295, hsa-miR-4301, hsa-miR-4303, hsa-miR-4306, hsa-miR-4307, hsa-miR-4309, hsa-miR-4311, hsa-miR-4328, hsa-miR-4425, hsa-miR-4426, hsa-miR-4430, hsa-miR-4434, hsa-miR-4443, hsa-miR-4446-3p,
hsa-miR-4446-5p, hsa-miR-4448, hsa-miR-4463, hsa-miR-4464, hsa-miR-4469, hsa-miR-4481, hsa-miR-4492, hsa-miR-4495, hsa-miR-4498, hsa-miR-449b-3p, hsa-miR-450a-1-3p, hsa-miR-450b-3p, hsa-miR-4516, hsa-miR-452-5p, hsa-miR-4524a-3p, hsa-miR-4524b-3p, hsa-miR-4531, hsa-miR-4534, hsa-miR-454-3p, hsa-miR-454-5p, hsa-miR-4633-5p, hsa-miR-4635, hsa-miR-4644, hsa-miR-4647, hsa-miR-4651,
hsa-miR-4653-5p, hsa-miR-4658, hsa-miR-4659a-3p, hsa-miR-4659b-3p, hsa-miR-4662b, hsa-miR-4664-5p, hsa-miR-4667-3p, hsa-miR-4668-5p, hsa-miR-4670-3p, hsa-miR-4676-3p, hsa-miR-4678, hsa-miR-4689, hsa-miR-4691-5p, hsa-miR-4693-5p, hsa-miR-4694-5p, hsa-miR-4695-3p, hsa-miR-4705, hsa-miR-4708-5p, hsa-miR-4709-3p, hsa-miR-4716-5p, hsa-miR-4719, hsa-miR-4721, hsa-miR-4726-3p, hsa-miR-4729, hsa-miR-4733-3p,
hsa-miR-4745-5p, hsa-miR-4748, hsa-miR-4755-3p, hsa-miR-4755-5p, hsa-miR-4757-5p, hsa-miR-4758-5p, hsa-miR-4766-5p, hsa-miR-4770, hsa-miR-4772-3p, hsa-miR-4773, hsa-miR-4775, hsa-miR-4777-5p, hsa-miR-4784, hsa-miR-4789-3p, hsa-miR-4796-3p, hsa-miR-4797-3p, hsa-miR-4797-5p, hsa-miR-4799-5p, hsa-miR-483-3p, hsa-miR-484, hsa-miR-485-3p, hsa-miR-485-5p, hsa-miR-490-5p, hsa-miR-5000-5p, hsa-miR-5001-5p,
hsa-miR-5006-3p, hsa-miR-5006-5p, hsa-miR-5008-5p, hsa-miR-501-5p, hsa-miR-5011-5p, hsa-miR-504-3p, hsa-miR-505-3p, hsa-miR-5089-5p, hsa-miR-5093, hsa-miR-510-3p, hsa-miR-511-3p, hsa-miR-513c-5p, hsa-miR-514b-5p, hsa-miR-518d-5p, hsa-miR-518e-5p, hsa-miR-518f-5p, hsa-miR-5190, hsa-miR-5193, hsa-miR-519a-5p, hsa-miR-519b-5p, hsa-miR-519c-5p, hsa-miR-519d-3p, hsa-miR-520a-5p, hsa-miR-520c-5p, hsa-miR-520d-5p,
hsa-miR-520g-3p, hsa-miR-520g-5p, hsa-miR-520h, hsa-miR-522-5p, hsa-miR-523-5p, hsa-miR-524-5p, hsa-miR-525-5p, hsa-miR-526a-5p, hsa-miR-526b-3p, hsa-miR-526b-5p, hsa-miR-532-3p, hsa-miR-532-5p, hsa-miR-545-3p, hsa-miR-545-5p, hsa-miR-548a-3p, hsa-miR-548aa, hsa-miR-548ae-3p, hsa-miR-548ah-3p, hsa-miR-548ah-5p, hsa-miR-548aj-3p, hsa-miR-548am-3p, hsa-miR-548ap-3p, hsa-miR-548aq-3p, hsa-miR-548ar-3p, hsa-miR-548az-3p,
hsa-miR-548az-5p, hsa-miR-548c-3p, hsa-miR-548e-3p, hsa-miR-548f-3p, hsa-miR-548j-3p, hsa-miR-548l, hsa-miR-548m, hsa-miR-548p, hsa-miR-548t-3p, hsa-miR-548t-5p, hsa-miR-548x-3p, hsa-miR-550b-3p, hsa-miR-5571-5p, hsa-miR-5579-5p, hsa-miR-5580-3p, hsa-miR-5582-3p, hsa-miR-5585-3p, hsa-miR-5590-5p, hsa-miR-563, hsa-miR-567, hsa-miR-5692a, hsa-miR-5693, hsa-miR-5698, hsa-miR-5700, hsa-miR-5703,
hsa-miR-5705, hsa-miR-573, hsa-miR-574-5p, hsa-miR-576-5p, hsa-miR-580-5p, hsa-miR-583, hsa-miR-584-5p, hsa-miR-586, hsa-miR-587, hsa-miR-603, hsa-miR-6077, hsa-miR-608, hsa-miR-6083, hsa-miR-6086, hsa-miR-6088, hsa-miR-610, hsa-miR-6128, hsa-miR-616-3p, hsa-miR-616-5p, hsa-miR-623, hsa-miR-625-3p, hsa-miR-642a-5p, hsa-miR-6499-3p, hsa-miR-650, hsa-miR-6507-5p,
hsa-miR-6511a-3p, hsa-miR-6511b-3p, hsa-miR-6513-5p, hsa-miR-6514-5p, hsa-miR-653-5p, hsa-miR-655-5p, hsa-miR-660-3p, hsa-miR-6728-5p, hsa-miR-6731-5p, hsa-miR-6733-5p, hsa-miR-6734-3p, hsa-miR-6736-3p, hsa-miR-6737-5p, hsa-miR-6739-5p, hsa-miR-6740-5p, hsa-miR-6744-3p, hsa-miR-6747-5p, hsa-miR-6749-3p, hsa-miR-6751-3p, hsa-miR-6754-3p, hsa-miR-6756-5p, hsa-miR-6758-5p, hsa-miR-6766-5p, hsa-miR-6775-3p, hsa-miR-6779-5p,
hsa-miR-6780a-5p, hsa-miR-6787-3p, hsa-miR-6788-5p, hsa-miR-6790-5p, hsa-miR-6792-3p, hsa-miR-6795-3p, hsa-miR-6800-3p, hsa-miR-6806-3p, hsa-miR-6812-3p, hsa-miR-6812-5p, hsa-miR-6819-5p, hsa-miR-6826-3p, hsa-miR-6830-3p, hsa-miR-6837-3p, hsa-miR-6839-5p, hsa-miR-6852-3p, hsa-miR-6854-5p, hsa-miR-6856-5p, hsa-miR-6858-5p, hsa-miR-6859-5p, hsa-miR-6867-5p, hsa-miR-6873-5p, hsa-miR-6874-3p, hsa-miR-6875-3p, hsa-miR-6875-5p,
hsa-miR-6878-5p, hsa-miR-6882-5p, hsa-miR-6887-3p, hsa-miR-6890-3p, hsa-miR-6892-3p, hsa-miR-7-5p, hsa-miR-7155-5p, hsa-miR-759, hsa-miR-761, hsa-miR-762, hsa-miR-764, hsa-miR-769-3p, hsa-miR-7845-5p, hsa-miR-7976, hsa-miR-7977, hsa-miR-8064, hsa-miR-8082, hsa-miR-8085, hsa-miR-8485, hsa-miR-874-3p, hsa-miR-875-3p, hsa-miR-877-3p, hsa-miR-887-5p, hsa-miR-892b, hsa-miR-892c-3p,
hsa-miR-92a-3p, hsa-miR-92b-3p, hsa-miR-93-3p, hsa-miR-93-5p, hsa-miR-942-5p, hsa-miR-98-5p, hsa-miR-99a-5p, hsa-miR-99b-5p
